AMP kinase activity
Canis lupus familiaris, Gene Ontology annotations

Catalysis of the reaction: ATP + AMP = 2 ADP.

Identifier: GO:0004017
Synonyms: adenylate kinase activity
Parent terms: is a nucleoside monophosphate kinase activity
Aspect: molecular function
Evidence codes: IBA biological aspect of ancestor; IEA electronic annotation

Genes annotated directly (2):
- AK7 (adenylate kinase 7): enables, IBA; IEA
- LOC611724 (adenylate kinase isoenzyme 1): enables, IBA

Genes annotated directly: enables, IEA (4):
AK2, AK4, AK5, CMPK1

Genes annotated directly: enables, IEA; IBA (8):
- AK3 (adenylate kinase 3)
- A0A8I3PSY6
- A0A8I3S4R2
- AK6 (adenylate kinase 6)
- AK8 (adenylate kinase 8)
- AK1 (adenylate kinase 1)
- LOC102157398 (GTP:AMP phosphotransferase AK3, mitochondrial-like)
- A0A8I3NAJ9
